protein serine/threonine phosphatase inhibitor activity
Drosophila melanogaster, Gene Ontology annotations

Binds to and stops, prevents or reduces the activity of a serine/threonine protein phosphatase, an enzyme that catalyzes the reaction: protein serine/threonine phosphate + H2O = protein serine/threonine + phosphate.

Identifier: GO:0004865
Parent terms: is a protein phosphatase inhibitor activity
Aspect: molecular function
Evidence codes: IBA biological aspect of ancestor; IDA direct assay; IEA electronic annotation

Genes annotated directly (5):
- CG13994 (uncharacterized protein): enables, IEA
- CG17124 (uncharacterized protein): enables, IBA
- CG4497 (uncharacterized protein): enables, IEA; IBA
- I-3 (Inhibitor-3): enables, IEA
- NiPp1 (Nuclear inhibitor of Protein phosphatase 1): enables, IDA PMID:12358598; IBA
